# Bile duct polyp

Organism: Homo sapiens
Source: Human Phenotype Ontology gene annotations

An elevated growth from the the mucosa of the bile duct.

Genes with this phenotype in their diseases (1):
- STK11 (serine/threonine kinase 11): Peutz-Jeghers syndrome (OMIM:175200)

Identifier: HP:0034352
Parent terms: is a Abnormal biliary tract morphology
